GO term: gastric acid secretion
Species: Macaca mulatta
Database: Gene Ontology annotations
Description: The regulated release of gastric acid (hydrochloric acid) by parietal or oxyntic cells during digestion.
Identifier: GO:0001696
Parent terms: is a digestive system process; is a acid secretion
Child terms with annotated genes: gastrin-induced gastric acid secretion (1)
Aspect: biological process
Evidence codes: IEA electronic annotation

Genes annotated directly: involved in, IEA (4):
KCNQ1, CHRM5, HRH2, SLC26A7
